Set: PMC9001660-41467 2022 29173 MOESM5 ESM.xlsx-Fig 2G STAT3 DEGs-gene STAT3
Species: Homo sapiens
Database: Enrichr library Rummagene transcription factors
Study: PMC9001660
Set type: gene sets mined from supplementary tables of open-access papers
Resource: https://rummagene.com/

Genes (347):
RPL34, RPLP0P6, RGS1, DDOST, RPL13A, RPS26, S1PR1, TSPYL2, PTPRC, NFKBIZ, APOBEC3H, CD3E, PPP1CA, MYH9, LCP2, DNAJC1, CASP4, RPS27, FYB1, NCR3, PTPRCAP, SPOCK2, H4C5, H4C2, ITGA4,
MT-ND5, EEF1A1P5, TRIR, RACK1, TPT1, NR4A2, SELL, TRA2B, AREG, RPL36, RBM39, LY6E, RPSA2, MAFF, TOMM5, REX1BD, KIR2DL2, KRAS, PABPC3, ITM2B, NHERF1, ARRB2, TOB1, RPL4, STARD3NL,
RPLP0, ELOB, TMEM109, RAB5IF, SAMSN1, CCL4, CEMIP2, TMC6, NKG7, H4C9, GPSM3, NME1-NME2, YWHAQ, H4C12, DDX21, TOX, XCL2, KIR2DL5A, SYTL1, H4C14, SPACDR, KIR2DL4, PRDM1, KIR2DS5, ITM2A,
KIR2DP1, RPS21, CSNK1D, CCL3, ATP5F1A, KIR2DS1, IL2RG, IDH2, KIR3DL3, KIR3DL1, KIR2DS3, RGCC, RNF19A, PMAIP1, ENO1, TLE5, KIR2DS2, IL7R, LAT, CD300A, LAPTM5, COX17, XCL1, CD5, SELENOW,
LCP1, APOBEC3D, FUS, ANXA6, NDUFA11, KIR2DS4, SIRAL2, RBL2, DUSP2, ATP5MGL, PAXX, APMAP, ATP5F1EP2, MT-ND1, SIT1, RPSA, ZEB2, GZMA, RIN3, SLC1A4, GIMAP4, DDX24, SF1, SORL1, NBDY,
ATP5PF, VSIR, GSTP1, CMTM7, MT-CO1, SFPQ, CCL4L1, PBXIP1, PDLIM2, TNF, DDT, GTF3C1, RPS20, SELENOF, STAT1, RAC2, CD2, CTSD, GNB2, RHOB, PABPC1, DNAJB1, GIMAP7, PXN, DDTL,
RPS10, TPM4, ATP5F1E, MT-CYB, ATP5F1B, PPP1R18, MSN, TMEM230, S100A10, CD74, COMMD6, H4C8, COTL1, CAMK4, FCRL6, NSD3, GPI, ANXA5, KIR2DL5B, CASP5, RPS26P11, PSTPIP1, LDHB, H4C13, AOAH,
CORO1A, RABAC1, METRNL, SDCBP, THEMIS, PTPRA, EHD1, CD52, CHURC1, TNFSF9, TPT1P8, ATP5MJ, PSAP, EEF1A1, KIR3DL2, CD3G, MICOS10, KIR2DL1, FABP5, MT-ND6, BCL3, CCL3L1, MBP, IL10RA, PRSS23,
EEF2, WAS, DDIT3, H4C4, PDE4B, SNX17, CD7, ATP5MF, LGALS3, DNAJA1, RPL26L1, CRTAM, STMN3, CORO1B, H4C15, SAMD3, CCL5, ATP5MG, KLF2, SELPLG, CTSW, RHOH, ATP5F1D, RPS29, CCL18,
SELENOK, ARHGDIB, CISD3, TNFAIP8, PTGER2, HDAC1, SRRT, KIR3DS1, LYST, GZMM, RGS2, AP2M1, CAP1, APOBEC3G, IFITM3, P4HB, RGS10, H4C11, RIPOR2, ATP5MC2, IFITM2, CELF2, PTGDR, RPS4X, FABP5P3,
ATP5MK, TSC22D3, PECAM1, CDC25B, LPXN, LRPAP1, APOBEC3B, LCK, NDUFB1, TMA7, CD8A, NOP53, NDUFA13, PFDN2, JUND, BIN2, THEMIS2, HLA-DQA1, LSP1, VAMP2, RHOC, KLRB1, ATP5PB, MT-ATP8, FOS,
CCL3L3, KLRG1, ATP5IF1, BLOC1S1, PRMT2, GRAP2, TAP1, CD8B, TBC1D10C, ATP5MC3, PCBP1, CD6, SH2D1B, SLC7A5, H4C3, SHISA5, H4C1, TC2N, LY9, CMC1, SH2D2A, MT-ND3, CXCR4, CD44, NPDC1,
RPN1, GZMK, NME2P1, TPST2, H4C16, H1-10, CD8B2, FAM177A1, ANXA1, PTMA, TMA7B, CYCS, RPL26, SERPINB1, H4C6, RPS28, BIN1, RPL39, RPS17, NME2, RPL37, HLA-DQA2, MYADM, STAT3, MT-ATP6,
RPL23A, H1-2, IFITM1, PHB2, UBE2F, NDUFA3, RASAL3, GALM, ARID5B, APOBEC3F, KIR2DL3, CLEC2D, DDX6, IFNG, MCUB, PTGDS, TAGLN2, RPL27A, KIR3DP1, CCL4L2, PPP2R1A, ARHGAP45
